Organism: Homo sapiens
Source: Harmonizome dataset Pathway Commons Protein-Protein Interactions
Set type: interacting protein
Association: protein-protein associations from low-throughput or high-throughput protein-protein interaction data
Measurement: association by data aggregation

Genes (169):
TPM2, BUB3, SMAD4, THSD7A, PYCR2, PIAS3, FBLN1, CBFA2T3, SSBP4, CDC16, YEATS4, SMAD3, LDB1, SMAD2, SAP30, RSF1, SNRNP70, BAZ1B, SSBP3, CAD, CBX8, HSPA1B, COL4A2, LYL1, C1orf116,
RIN1, PAPPA, KRT81, HEY1, NCOR1, TAL1, SPARCL1, SETDB1, EPB41L5, EIF4G2, TFPI2, RB1, UBC, PSG3, TCF4, TRAK1, TCF12, ZZEF1, WWP1, YAF2, NEDD4, RUVBL1, TRIM33, XRCC6, PTPRF,
HIPK1, ASCC3, HEYL, DHX8, KLF5, SLC25A6, CBFA2T2, ZBTB3, PIAS4, SSBP2, ZMYM5, SMAD1, SMARCA5, ERBIN, SUPT16H, DOCK9, SMURF2, PIAS1, MVP, ING2, TDP2, DGKA, MYG1, SMARCA2, CPNE2,
USP25, CSNK1D, ZNF106, SIN3A, TRIM69, PLCD3, CXXC5, ZBTB6, FAF1, RNF4, TDP1, TTF2, HDAC1, GLUL, CCT6A, RB1CC1, GOLGB1, ZFYVE9, VPS28, SRP72, TDG, SVEP1, MACF1, CBX4, HIPK3,
THAP5, CHPF, AXIN1, CHD3, UBE2I, TGFBR1, SMARCA4, YY1, PSPC1, WWP2, PPL, CPNE1, NID1, ZNF200, SACK1G, PSMC2, ESR1, MTCH1, CPSF7, CBX3, ITGB4, SASH1, RUNX1, LRP1, PCID2,
TSKU, MFN2, CDC27, SNX17, OPA1, SKI, DNAJA2, UIMC1, BAZ2A, RPS27, LEMD3, SMARCE1, CPNE4, U2AF2, SLC25A5, ARK2C, EEF1G, FN1, SLC25A3, RNF111, SUMO2, MBD3, SSRP1, RUNX1T1, CBX1,
PBRM1, ACTL6A, NID2, WRNIP1, TRIM62, DHX30, SUMO1, NCOR2, DCAF7, CAMSAP1, CHD4, MORC4, SQOR, ZMYM2, SNW1, FZR1, SIK3, MAP3K7, IL36RN

Gene set: SKIL
SKI-like proto-oncogene. The protein encoded by this gene is a component of the SMAD pathway, which regulates cell growth and differentiation through transforming growth factor-beta (TGFB). In the absence of ligand, the encoded protein binds to the promoter region of TGFB-responsive genes and recruits a nuclear repressor complex. TGFB signaling causes SMAD3 to enter the nucleus and degrade this protein, allowing these genes to be activated. Four transcript variants encoding three different isoforms have been found for this gene. [provided by RefSeq, Oct 2011] (NCBI Entrez Gene Database, 6498)
Link: http://www.ncbi.nlm.nih.gov/gene/6498
